Organism: Xenopus laevis
Source: Gene Ontology annotations
Aspect: biological process
Evidence codes: ISS sequence or structural similarity

Genes annotated directly (1):
- camsap1.S (calmodulin regulated spectrin associated protein 1 S homeolog): acts upstream of or within, ISS

Further genes annotated to more specific terms (11):
- drg1.L (developmentally regulated GTP binding protein 1 L homeolog)
- haus2.L (HAUS augmin like complex subunit 2 L homeolog)
- haus3l.L (HAUS augmin like complex subunit 3 like L homeolog)
- haus4.L (HAUS augmin like complex subunit 4 L homeolog)
- haus5.L (HAUS augmin like complex subunit 5 L homeolog)
- haus6.L (HAUS augmin like complex subunit 6 L homeolog)
- haus7.S (HAUS augmin like complex subunit 7 S homeolog)
- haus8.L (HAUS augmin like complex subunit 8 L homeolog)
- stmn2.L (stathmin 2 L homeolog)
- stmn2.S (stathmin 2 S homeolog)
- tbcd.L (tubulin folding cofactor D L homeolog)

GO term: regulation of microtubule polymerization
Any process that modulates the frequency, rate or extent of microtubule polymerization.
Identifier: GO:0031113
Parent terms: is a regulation of microtubule polymerization or depolymerization; is a regulation of protein polymerization; is a regulation of supramolecular fiber organization
Regulates: regulates microtubule polymerization
Child terms with annotated genes: regulation of microtubule nucleation (7); negative regulation of microtubule polymerization (3); positive regulation of microtubule polymerization (1)
